cytoplasmic cyclin-dependent protein kinase holoenzyme complex
Xenopus tropicalis, Gene Ontology annotations

Cyclin-dependent protein kinase (CDK) complex found in the cytoplasm.

Identifier: GO:0000308
Parent terms: is a cyclin-dependent protein kinase holoenzyme complex; part of cytoplasm
Aspect: cellular component
Evidence codes: IBA biological aspect of ancestor; ISS sequence or structural similarity

Genes annotated directly (2):
- cdk14 (cyclin-dependent kinase 14): part of, ISS
- ccny (cyclin Y): part of, IBA
